intellectual disability-severe speech delay-mild dysmorphism syndrome
Homo sapiens, GenCC gene-disease validity submissions

Identifier: MONDO:0013352

Genes (1):
- FOXP1 (forkhead box P1): moderate (autosomal dominant, Ambry Genetics); definitive (autosomal dominant, ClinGen) PMID:12687690 PMID:20950788; definitive (autosomal dominant, Illumina) PMID:12687690 PMID:20950788; strong (autosomal dominant, Labcorp Genetics (formerly Invitae)) PMID:19332160 PMID:20848658; 3 more
